2-(3-amino-3-carboxypropyl)histidine synthase activity
Gallus gallus, Gene Ontology annotations

Catalysis of the reaction S-adenosyl-L-methionine + L-histidine-[translation elongation factor 2] = S-methyl-5-thioadenosine + 2-[(3S)-3-amino-3-carboxypropyl]-L-histidine-[translation elongation factor 2].

Identifier: GO:0090560
Parent terms: is a transferase activity, transferring alkyl or aryl (other than methyl) groups
Aspect: molecular function
Evidence codes: IEA electronic annotation; ISS sequence or structural similarity

Genes annotated directly (2):
- DPH1 (diphthamide biosynthesis 1): contributes to, IEA; ISS | enables, IEA; ISS
- DPH2 (DPH2 homolog): enables, IEA | contributes to, ISS
